Gene set: NEO1
Species: Homo sapiens
Database: Harmonizome dataset Pathway Commons Protein-Protein Interactions
Description: neogenin 1. This gene encodes a cell surface protein that is a member of the immunoglobulin superfamily. The encoded protein consists of four N-terminal immunoglobulin-like domains, six fibronectin type III domains, a transmembrane domain and a C-terminal internal domain that shares homology with the tumor suppressor candidate gene DCC. This protein may be involved in cell growth and differentiation and in cell-cell adhesion. Defects in this gene are associated with cell proliferation in certain cancers. Alternate splicing results in multiple transcript variants. [provided by RefSeq, Feb 2010] (NCBI Entrez Gene Database, 4756)
Link: http://www.ncbi.nlm.nih.gov/gene/4756
Set type: interacting protein
Association: protein-protein associations from low-throughput or high-throughput protein-protein interaction data
Measurement: association by data aggregation

Genes (25):
- ANXA2 (annexin A2)
- CASP3 (caspase 3)
- CAV1 (caveolin 1)
- CLIC4 (CLIC family member 4)
- ELAVL1 (ELAV like RNA binding protein 1)
- FN1 (fibronectin 1)
- HLA-B (major histocompatibility complex, class I, B)
- ITGA3 (integrin subunit alpha 3)
- ITGB1 (integrin subunit beta 1)
- KRT1 (keratin 1)
- LGALS1 (galectin 1)
- MCAM (melanoma cell adhesion molecule)
- NT5E (5'-nucleotidase ecto)
- NTN1 (netrin 1)
- NTN3 (netrin 3)
- NTN4 (netrin 4)
- P4HB (prolyl 4-hydroxylase subunit beta)
- PDIA6 (protein disulfide isomerase family A member 6)
- PITPNA (phosphatidylinositol transfer protein alpha)
- PRNP (prion protein (Kanno blood group))
- PTK2 (protein tyrosine kinase 2)
- RAP1A (RAP1A, member of RAS oncogene family)
- TTN (titin)
- UBC (ubiquitin C)
- UNC5B (unc-5 netrin receptor B)
